# GOMF_GDP_PHOSPHATASE_ACTIVITY

Organism: Mus musculus
Source: MSigDB 2026.2.Mm, GO molecular function

GDP phosphatase activity

Members (12):
- Cant1 (calcium activated nucleotidase 1)
- Entpd1 (ectonucleoside triphosphate diphosphohydrolase 1)
- Entpd2 (ectonucleoside triphosphate diphosphohydrolase 2)
- Entpd3 (ectonucleoside triphosphate diphosphohydrolase 3)
- Entpd4 (ectonucleoside triphosphate diphosphohydrolase 4)
- Entpd5 (ectonucleoside triphosphate diphosphohydrolase 5)
- Entpd6 (ectonucleoside triphosphate diphosphohydrolase 6)
- Entpd7 (ectonucleoside triphosphate diphosphohydrolase 7)
- Entpd8 (ectonucleoside triphosphate diphosphohydrolase 8)
- Gbp2 (guanylate binding protein 2)
- Gbp2b (guanylate binding protein 2b)
- Gbp7 (guanylate binding protein 7)

Exact source: GO:0004382
